Organism: Homo sapiens
Source: miEAA, miRPathDB GO Biological process mature

microRNAs (1):
hsa-miR-223-3p

microRNA set: positive regulation of anion channel activity
